Organism: Pseudomonas aeruginosa PAO1
Source: Gene Ontology annotations
Aspect: molecular function
Evidence codes: IBA biological aspect of ancestor; IC inferred by curator; IEA electronic annotation

Genes annotated directly (3):
- PA2543 (hypothetical protein): enables, IC
- PA2045: enables, IBA
- PA5568: enables, IEA; IBA

GO term: membrane insertase activity
Binds transmembrane domain-containing proteins and mediates their integration into a membrane.
Identifier: GO:0032977
Parent terms: is a protein carrier activity
